Gene list: central nervous system projection neuron axonogenesis
Species: Homo sapiens
Database: Harmonizome dataset GO Biological Process Annotations 2023
Description: Generation of a long process of a CNS neuron, that carries efferent (outgoing) action potentials from the cell body towards target cells in a different central nervous system region. (Gene Ontology, GO_0021952)
Link: http://amigo.geneontology.org/amigo/term/GO_0021952
Set type: biological process
Association: gene-biological process associations from curated gene annotations
Measurement: association by literature curation

Genes (12):
- C12orf57 (chromosome 12 open reading frame 57)
- CHRNB2 (cholinergic receptor nicotinic beta 2 subunit)
- EPHA4 (EPH receptor A4)
- EPHB1 (EPH receptor B1)
- GLI2 (GLI family zinc finger 2)
- KIFBP (kinesin family binding protein)
- MYCBP2 (MYC binding protein 2)
- NFIB (nuclear factor I B)
- PAFAH1B1 (platelet activating factor acetylhydrolase 1b regulatory subunit 1)
- SPTBN4 (spectrin beta, non-erythrocytic 4)
- SZT2 (SZT2 subunit of KICSTOR complex)
- TSKU (tsukushi, small leucine rich proteoglycan)
